Therapeutic Target Database, clinical trial target

Drugs by highest clinical status
Phase 1/2: FF-10502

Function: Repair polymerase that plays a key role in base-excision repair. Has 5'-deoxyribose-5-phosphate lyase (dRP lyase) activity that removes the 5' sugar phosphate and also acts as a DNA polymerase that adds one nucleotide to the 3' end of the arising single-nucleotide gap. Conducts 'gap-filling' DNA synthesis in a stepwise distributive fashion rather than in a processive fashion as for other DNA polymerases.
EC number: EC 2.7.7.7
Gene: POLB
Target: DNA polymerase beta (POLB)
